condensed chromosome
Macaca mulatta, Gene Ontology annotations

A highly compacted molecule of DNA and associated proteins resulting in a cytologically distinct structure.

Identifier: GO:0000793
Parent terms: is a chromosome
Child terms with annotated genes: condensed chromosome, centromeric region (163); condensed nuclear chromosome (67); Smc5-Smc6 complex (6)
Aspect: cellular component
Evidence codes: IBA biological aspect of ancestor; IEA electronic annotation

Genes annotated directly (9):
- BANF2 (BANF family member 2): is active in, IBA
- CDCA2 (cell division cycle associated 2): is active in, IBA
- GTF2B (general transcription factor IIB): is active in, IEA
- LOC716070: is active in, IBA | located in, IEA
- MKI67 (marker of proliferation Ki-67): is active in, IBA; IEA
- NCAPG (non-SMC condensin I complex subunit G): is active in, IBA | located in, IEA
- SETMAR (SET domain and mariner transposase fusion gene): colocalizes with, IBA; IEA
- SMC2 (structural maintenance of chromosomes 2): is active in, IBA | located in, IEA
- TUBA4A (tubulin alpha 4a): is active in, IEA

Genes annotated directly: located in, IEA (19):
AKAP8, BAZ1B, BRCA1, CHAMP1, CTCF, F6W2A6, HMGB1, HMGB2, LIG4, MACROH2A1, MLH1, MSH4, NCAPD2, NEK2, RAD51, REC8, RIF1, SMARCA5, TOP2A

Further genes annotated to more specific terms (218):
A0A1D5QK65, A0A1D5QZV0, A0A5F7ZRD9, A0A5F8A6J7, A0A5F8AM90, ACSL6, ADD3, AGO3, AHCTF1, ANAPC16, APC, ATRX, AURKA, AURKB, BGLAP, BIRC5, BLM, BOD1, BRCA2, BUB1, BUB1B, BUB3, C7H14orf39, CBX5, CCNB1,
CCNB1IP1, CDC20, CDT1, CDX2, CEBPB, CENPA, CENPB, CENPC, CENPE, CENPF, CENPH, CENPI, CENPK, CENPL, CENPM, CENPN, CENPO, CENPP, CENPQ, CENPS, CENPT, CENPU, CENPV, CENPW, CEP192,
CFDP1, CHMP1B, CHMP2A, CHMP2B, CHMP3, CHMP4A, CHMP4B, CHMP4C, CHMP5, CHMP6, CHMP7, CKAP5, CLASP1, CLASP2, CSNK1A1, CSNK1A1L, DCTN1, DCTN2, DCTN5, DCTN6, DNMT3L, DSN1, DYNC1I1, DYNC1LI1, DYNC1LI2,
DYNLL1, DYNLT3, EID3, ERCC6L, FAM9B, FAM9C, FARSA, FBXO28, FIRRM, FKBP6, H2AX, H3-3B, H3-4, H3Y1, H9H3J4, HJURP, HNRNPU, HORMAD1, HORMAD2, HSF1, HUS1, IHO1, INCENP, ITGB3BP, KASH5,
KAT2B, KAT5, KAT8, KIF18A, KIF2C, KIFAP3, KMT5C, KNL1, KNSTRN, KNTC1, LOC114669849, LOC693699, LOC703593, LRPPRC, LRWD1, MAD1L1, MAD2L1, MEAF6, MEI4, MIS12, MTBP, NCAPD3, NCAPG2, NDC80, NDE1,
NDEL1, NIFK, NOL6, NSL1, NSMCE1, NSMCE2, NSMCE4A, NUF2, NUP107, NUP133, NUP37, NUP43, NUP85, NUP98, ORC2, PAFAH1B1, PHF2, PHF6, PLK1, PLK2, PLK3, PLK5, PMF1, PPP1CC, PPP1R12A,
PRP4K, PSEN1, PSEN2, PSMC3IP, RAD1, RAD21, RAD21L1, RAD50, RAD9A, RAD9B, RANGAP1, RASSF2, RCC1, RNF212, RNF212B, RRS1, RSPH1, SEC13, SEH1L, SEPTIN4, SEPTIN7, SGO1, SGO2, SHOC1, SKA1,
SKA2, SKA3, SMC1A, SMC1B, SMC3, SMC4, SMC5, SMC6, SOX7, SPAG5, SPC24, SPC25, SPDL1, SPOUT1, SS18L1, STAG3, SUGT1, SUN2, SYCE1, SYCE1L, SYCE3, SYCP1, SYCP2, SYCP2L, SYCP3,
SYN1, TEX11, TEX12, TEX14, TM9SF1, TOPBP1, TP53BP1, TPR, TRAPPC12, TTK, TTN, WAPL, XPO1, ZNF207, ZNF276, ZW10, ZWILCH, ZWINT
